Organism: Homo sapiens
Source: miEAA, NPInter mature

microRNAs (2):
hsa-miR-877-3p, hsa-miR-100-5p

microRNA set: TEX264
